Gene list: abnormality of reproductive system physiology
Species: Homo sapiens
Database: Harmonizome dataset HPO Gene-Disease Associations
Description: An abnormal functionality of the genital system. (Human Phenotype Ontology, HP_0000080)
Link: http://compbio.charite.de/hpoweb/showterm?id=HP:0000080
Set type: phenotype
Association: gene-phenotype associations by mapping disease genes to disease phenotypes
Measurement: association by data aggregation

Genes (199):
CCDC8 CFTR NSMF CTNS GALT RECQL4 ERCC8 TBL2 ARSL TP63 HSD17B3 TFR2 HJV RFC2 ATRX SLX4 TACR3 PSMC3IP CNBP CTDP1 ATM LZTFL1 RAB3GAP2 FOXL2 OBSL1
BBS2 KISS1 GTF2IRD1 TTR PROKR2 BBS10 PRLR BRAF FANCL ZP1 BBS1 MPLKIP AIRE PROP1 PROK2 ERCC3 BBS9 IFT27 POLR3B LHCGR DMPK PRKAR1A DNAI1 BRIP1 PALB2
COL7A1 ANOS1 USP9Y NR5A1 RBM28 BMP4 IER3IP1 GOPC DNAAF1 FANCM GNRHR GTF2H5 NR0B1 PMM2 POLR3A CATSPER2 RSPH9 WRN KISS1R AURKC BLM AMH CYP19A1 HFE CEP290
CHRM3 SEPTIN12 DUSP6 ERCC4 ERCC2 FANCF POLG FANCB FGF17 SIL1 GBA2 HDAC8 SEMA3E SNRPN RAD51C TTC8 KLHL10 PNPLA6 RAF1 STUB1 FGFR1 CLPP ELN TAC3 MKS1
HEXB PCSK1 BBS5 BBS7 DCAF17 GTF2I LMNA ARL6 TBX3 SYCP3 BSCL2 POLD1 LHB FANCD2 DNAAF3 TAF4B ALMS1 ZMYND15 NR3C1 AR CFAP298 RIN2 FLRT3 GNAS ALG1
SLC39A4 FANCG CLIP2 IL17RD TWNK CUL7 NDN HS6ST1 NANOS1 CHD7 ANK1 RNF216 OCRL GUCY1A1 ZMYND10 CUL4B SRY DNAAF4 AMHR2 HESX1 DNAI2 LMNB1 BBS4 DNAAF5 BMPR1B
BCS1L COQ2 THOC6 SRD5A2 PTPN11 CCDC39 FANCE GNRH1 BRCA2 SOX9 SOX10 AIP SLC29A3 BAZ1B AGPAT2 TRIM32 MKKS LIMK1 SPRY4 STRC FEZF1 SEMA3A SCP2 FANCI CCNO
FANCA MAGEL2 TNXB SOX2 RSPH1 CATSPER1 DBH POC1A ABCD1 H6PD PGR SPATA16 CCDC40 BBS12 BMP15 FSHR FGF8 STEAP3 FANCC WDR11 LEPR FMR1 WDPCP DAZ1
